Hypotrichosis simplex ORPHA:55654
Homo sapiens, Enrichr library Orphanet Augmented 2021

Set type: genes associated with a disease
Resource: http://www.orphadata.org/

Genes (107):
RPL39 DBI RPL36A SYPL1 RPL41 COX7A2 KRT6B RAB11A SCEL EEF1B2 AKR1A1 RPL26 NECTIN4 STAP2 AGR2 RPL10A OSTC UQCRQ APCDD1 COX6C RPS27A ATP5ME RPL32 RNF7 POF1B
RPL27 COMMD6 ALG5 LSS LAD1 PRSS8 RPL30 TMA7 C1orf210 RPS18 S100A14 CWH43 SERPINB5 RPL21 TXN RTRAF LGALS7B TPT1 RPS8 RBBP8NL RPL37A EHF LPAR6 RPL11 RAB25
RPS13 RPS10 AIMP1 RPS17 RPL34 RPS27 ESRP1 RPS25 CLDN4 GPR15LG RPS15A BTF3 RPS20 RPS6 RPL22 SNRPE RPS14 RPS23 HINT1 RPL17 TBCA OVOL1 TOMM7 TMEM87A COX7C
DSG4 CDH1 TXNDC17 DSG1 FXYD3 GGCT PPA2 RPL23A LIPH EIF3E CBLC POMP RPL27A RPL23 RPS3A RPS29 NDUFA1 PRRG2 RPL7 ATP5MG SEM1 RPL31 RPL35A COX16 RPS7
UQCRB RPL36AL RBIS PSMA6 RPS24 RPL12 RPL24
